Organism: Candida albicans SC5314
Source: Gene Ontology annotations
Aspect: biological process
Evidence codes: IMP mutant phenotype

Genes annotated directly (5):
- HAT2 (Hat2p): acts upstream of or within, IMP PMID:23075292
- RAP1 (DNA-binding transcription factor): acts upstream of or within, IMP PMID:12706897
- HSL1 (protein kinase): acts upstream of or within, IMP PMID:14769857
- FKH2 (forkhead family transcription factor): acts upstream of or within, IMP PMID:12455696
- HAT1 (histone acetyltransferase catalytic subunit): acts upstream of or within, IMP PMID:23075292

GO term: negative regulation of pseudohyphal growth
Any process that stops, prevents, or reduces the frequency, rate or extent of pseudohyphal growth.
Identifier: GO:2000221
Parent terms: is a negative regulation of cell growth; is a negative regulation of growth of unicellular organism as a thread of attached cells; is a regulation of pseudohyphal growth
Regulates: negatively regulates pseudohyphal growth
